# folate import across plasma membrane

Organism: Canis lupus familiaris
Source: Gene Ontology annotations
Aspect: biological process
Evidence codes: IEA electronic annotation

The directed movement of folic acid from outside of a cell, across the plasma membrane and into the cytosol.

Genes annotated directly (1):
- SLC46A1 (solute carrier family 46 member 1): involved in, IEA

Identifier: GO:1904447
Synonyms: folate import into cell
Parent terms: is a import across plasma membrane; is a folate transmembrane transport
